Organism: Homo sapiens
Source: Enrichr library Virus-Host PPI P-HIPSTer 2020
Set type: human proteins that interact, or are predicted to interact, with a virus or viral protein
Resource: http://phipster.org/

Genes (279):
A8MQB9, A8MYG8, ABTB1, ABTB2, ABTB3, ACAP1, ACAP2, ACAP3, ACBD6, AGAP1, AGAP11, AGAP2, AGAP3, AGAP4, AGAP5, AGAP7P, ANK1, ANK2, ANK3, ANKAR, ANKDD1A, ANKDD1B, ANKEF1, ANKFY1, ANKHD1,
ANKIB1, ANKK1, ANKLE1, ANKLE2, ANKMY1, ANKMY2, ANKRA2, ANKRD1, ANKRD10, ANKRD12, ANKRD13A, ANKRD13B, ANKRD13C, ANKRD16, ANKRD17, ANKRD18A, ANKRD18B, ANKRD19P, ANKRD2, ANKRD20A1, ANKRD20A2P, ANKRD20A3P, ANKRD20A4P, ANKRD20A5P, ANKRD20A8P,
ANKRD22, ANKRD23, ANKRD24, ANKRD26, ANKRD26P1, ANKRD27, ANKRD28, ANKRD29, ANKRD30A, ANKRD30B, ANKRD30BL, ANKRD31, ANKRD33, ANKRD33B, ANKRD34A, ANKRD34B, ANKRD34C, ANKRD35, ANKRD36, ANKRD36B, ANKRD36C, ANKRD37, ANKRD39, ANKRD40, ANKRD42,
ANKRD44, ANKRD46, ANKRD49, ANKRD50, ANKRD52, ANKRD53, ANKRD54, ANKRD55, ANKRD6, ANKRD60, ANKRD61, ANKRD62, ANKRD63, ANKRD65, ANKRD66, ANKRD7, ANKRD9, ANKS1A, ANKS1B, ANKS3, ANKS4B, ANKS6, ANKZF1, ARHGEF28, ASAP1,
ASAP2, ASAP3, ASB1, ASB10, ASB11, ASB12, ASB13, ASB14, ASB15, ASB16, ASB18, ASB2, ASB3, ASB4, ASB5, ASB6, ASB7, ASB8, ASB9, ASPG, ASZ1, BANK1, BARD1, BCL3, BCOR,
BCORL1, CAMTA1, CAMTA2, CASKIN1, CASKIN2, CASP1, CASP10, CASP12, CASP14, CASP2, CASP3, CASP4, CASP5, CASP7, CASP8, CASP9, CCDC144A, CDK1, CDK6, CDKN2A, CDKN2B, CDKN2C, CDKN2D, CLIP3, CLIP4,
CLPB, CTTNBP2, DAPK1, DGKI, DGKZ, DYRK1A, EHMT1, EHMT2, ERBB2, ERBB3, ERBB4, ERF, ESPN, ESPNL, ETS2, FANK1, FEM1A, FEM1B, FEM1C, GABPB1, GABPB2, GIT1, GIT2, GLS, GLS2,
GPANK1, GSK3A, HACE1, HECTD1, IBTK, ILK, INVS, KANK1, KANK2, KANK4, KIDINS220, KRIT1, LIMS2, LRRK1, LRRK2, MAPK7, MIB1, MIB2, MPHOSPH8, MTPN, MYO16, NFKB1, NFKB2, NFKBIA, NFKBIB,
NFKBID, NFKBIE, NFKBIL1, NFKBIZ, NLK, NOTCH1, NOTCH2, NOTCH3, NOTCH4, NUDT12, OSBPL1A, OSTF1, PIK3AP1, PLA2G6, PLK1, PLK2, POTEA, POTEB, POTEB2, POTEC, POTED, POTEE, POTEF, POTEG, POTEH,
POTEI, POTEJ, POTEM, PPP1R12A, PPP1R12B, PPP1R12C, PPP1R13B, PPP1R13L, PPP1R16A, PPP1R16B, PPP1R27, PRICKLE1, PRICKLE2, PSMD10, Q5SRD3, Q5T2P9, RAI14, RBPJ, REL, RELA, RELB, RFXANK, RIPK4, RNASEL, SHANK1,
SHANK3, SLF1, SNCAIP, SOWAHA, SOWAHC, SOWAHD, TANC1, TANC2, TEX14, TNKS, TNKS2, TNNI3K, TONSL, TP53BP2, TRANK1, TRPA1, TRPC1, TRPC4, TRPC5, TRPC6, TRPV5, TUBB2A, TUBB2B, TUBB6, TUBB8,
UACA, USH1G, ZDHHC13, ZDHHC17

Gene list: Cowpox virus CPXV011 protein (gene: CPXV011 CDS)
